# regulation of cytoplasmic stress granule assembly

Organism: Mus musculus
Source: Gene Ontology annotations
Aspect: biological process
Evidence codes: IEA electronic annotation; IGI genetic interaction; ISO sequence orthology

Any process that modulates the rate, frequency or extent of cytoplasmic stress granule assembly, the aggregation, arrangement and bonding together of proteins and RNA molecules to form a cytoplasmic stress granule.

Genes annotated directly (3):
- Igf2bp1 (insulin-like growth factor 2 mRNA binding protein 1): involved in, IEA; ISO
- Prkaa1 (protein kinase, AMP-activated, alpha 1 catalytic subunit): involved in, IGI with Prkaa2 (part of cellular response to oxidative stress) PMID:27430620; IEA
- Prkaa2 (protein kinase, AMP-activated, alpha 2 catalytic subunit): involved in, IGI with Prkaa1 (part of cellular response to oxidative stress) PMID:27430620; IEA

Further genes annotated to more specific terms (9):
Styxl1, Caprin1, Becn1, Usp10, Hsf1, G3bp1, Hif1a, Atg5, Ubap2l

Identifier: GO:0062028
Parent terms: is a regulation of organelle assembly
Regulates: regulates cytoplasmic stress granule assembly
Child terms with annotated genes: positive regulation of cytoplasmic stress granule assembly (6); negative regulation of cytoplasmic stress granule assembly (3)
